GO term: regulation of postsynaptic membrane neurotransmitter receptor levels
Species: Mus musculus
Database: Gene Ontology annotations
Description: Any process that regulates the the local concentration of neurotransmitter receptor at the postsynaptic membrane.
Identifier: GO:0099072
Parent terms: is a regulation of biological quality
Child terms with annotated genes: postsynaptic neurotransmitter receptor internalization (12); exocytic insertion of neurotransmitter receptor to postsynaptic membrane (7); neurotransmitter receptor transport to postsynaptic membrane (20); postsynaptic neurotransmitter receptor diffusion trapping (8); neurotransmitter receptor localization to postsynaptic specialization membrane (27)
Aspect: biological process
Evidence codes: EXP inferred from experiment; IBA biological aspect of ancestor; IDA direct assay; IEA electronic annotation; IEP expression pattern; IMP mutant phenotype; ISO sequence orthology

Genes annotated directly (33):
- Als2 (alsin Rho guanine nucleotide exchange factor): involved in, IDA (occurs in glutamatergic synapse; occurs in hippocampal formation) PMID:17093100; IEP (occurs in glutamatergic synapse; occurs in hippocampal formation) PMID:17093100; IMP (occurs in glutamatergic synapse; occurs in hippocampal formation) PMID:17093100
- Atg5 (autophagy related 5): involved in, IDA (occurs in glutamatergic synapse; occurs in hippocampal formation) PMID:36217825; IMP (occurs in glutamatergic synapse; occurs in hippocampal formation) PMID:36217825
- Cacng2 (calcium channel, voltage-dependent, gamma subunit 2): involved in, IDA (occurs in hippocampal mossy fiber to CA3 synapse) PMID:11140673; IDA (occurs in glutamatergic synapse; occurs in cerebellum) PMID:11140673; IDA (occurs in glutamatergic synapse; occurs in hippocampal formation) PMID:11140673; IEP (occurs in hippocampal mossy fiber to CA3 synapse) PMID:11140673; 5 more
- Cacng8 (calcium channel, voltage-dependent, gamma subunit 8): involved in, IDA (occurs in Schaffer collateral - CA1 synapse) PMID:17074043; IDA (occurs in glutamatergic synapse; occurs in hippocampal formation) PMID:17074043; IMP (occurs in Schaffer collateral - CA1 synapse) PMID:17074043; IMP (occurs in glutamatergic synapse; occurs in hippocampal formation) PMID:17074043
- Caly (calcyon neuron-specific vesicular protein): involved in, IBA
- Cntnap2 (contactin associated protein-like 2): involved in, IDA (occurs in glutamatergic synapse; occurs in hippocampal formation) PMID:25918374; IMP (occurs in glutamatergic synapse; occurs in hippocampal formation) PMID:25918374
- Cpt1c (carnitine palmitoyltransferase 1c): involved in, IDA (occurs in glutamatergic synapse; occurs in hippocampal formation) PMID:26338711; IEP (occurs in glutamatergic synapse; occurs in hippocampal formation) PMID:26338711; IMP (occurs in glutamatergic synapse; occurs in hippocampal formation) PMID:26338711
- Dlg1 (discs large MAGUK scaffold protein 1): involved in, IBA
- Dlg2 (discs large MAGUK scaffold protein 2): involved in, IBA; IEA
- Dlg3 (discs large MAGUK scaffold protein 3): involved in, IDA (occurs in glutamatergic synapse; occurs in hippocampal formation) PMID:17046693; IMP (occurs in glutamatergic synapse; occurs in hippocampal formation) PMID:17046693; IBA; IEA
- Dlg4 (discs large MAGUK scaffold protein 4): involved in, IBA; IEA
- Efnb2 (ephrin B2): involved in, IDA (occurs in Schaffer collateral - CA1 synapse) PMID:11754836; IDA (occurs in glutamatergic synapse; occurs in hippocampal formation) PMID:11754836; IMP (occurs in Schaffer collateral - CA1 synapse) PMID:11754836; IMP (occurs in glutamatergic synapse; occurs in hippocampal formation) PMID:11754836
- Eps8 (EGFR pathway substrate 8): involved in, EXP (occurs in glutamatergic synapse; occurs in hippocampal formation) PMID:27450093; IDA (occurs in glutamatergic synapse; occurs in hippocampal formation) PMID:27450093; IEP (occurs in glutamatergic synapse; occurs in hippocampal formation) PMID:27450093
- Erbin (Erbb2 interacting protein): involved in, IDA (occurs in glutamatergic synapse; occurs in neocortex) PMID:23354328; IMP (occurs in glutamatergic synapse; occurs in neocortex) PMID:23354328
- Flot2 (flotillin 2): involved in, IDA (occurs in glutamatergic synapse; occurs in hippocampal formation) PMID:27993509; IMP (occurs in glutamatergic synapse; occurs in hippocampal formation) PMID:27993509
- Frrs1l (ferric-chelate reductase 1 like): involved in, IBA; ISO; IEA
- Grid1 (glutamate receptor, ionotropic, delta 1): involved in, IDA (occurs in glutamatergic synapse; occurs in hippocampal formation) PMID:34135511; IMP (occurs in glutamatergic synapse; occurs in hippocampal formation) PMID:34135511
- Grid2 (glutamate receptor, ionotropic, delta 2): involved in, IDA (occurs in glutamatergic synapse; occurs in hippocampal formation) PMID:34135511; IMP (occurs in glutamatergic synapse; occurs in hippocampal formation) PMID:34135511
- Grid2ip (glutamate receptor, ionotropic, delta 2 (Grid2) interacting protein 1): involved in, IDA (occurs in glutamatergic synapse; occurs in cerebellum) PMID:18509461; IDA (occurs in cerebellar granule cell to Purkinje cell synapse) PMID:18509461; IMP (occurs in glutamatergic synapse; occurs in cerebellum) PMID:18509461; IMP (occurs in cerebellar granule cell to Purkinje cell synapse) PMID:18509461
- Inpp4a (inositol polyphosphate-4-phosphatase, type I): involved in, IDA (occurs in glutamatergic synapse; occurs in striatum) PMID:20463662; IEP (occurs in glutamatergic synapse; occurs in striatum) PMID:20463662; IMP (occurs in glutamatergic synapse; occurs in striatum) PMID:20463662; IBA
- Kif21b (kinesin family member 21B): involved in, IDA (occurs in glutamatergic synapse; occurs in hippocampal formation) PMID:29949770; IMP (occurs in glutamatergic synapse; occurs in hippocampal formation) PMID:29949770
- Nrxn3 (neurexin III): involved in, IDA (occurs in glutamatergic synapse; occurs in hippocampal formation) PMID:26030848; IMP (occurs in glutamatergic synapse; occurs in hippocampal formation) PMID:26030848
- Nsg1 (neuron specific gene family member 1): involved in, IBA
- Nsg2 (neuron specific gene family member 2): involved in, IDA (occurs in glutamatergic synapse; occurs in hippocampal formation) PMID:30680309; IMP (occurs in glutamatergic synapse; occurs in hippocampal formation) PMID:30680309; IBA
- Porcn (porcupine O-acyltransferase): involved in, IDA (occurs in glutamatergic synapse; occurs in hippocampal formation) PMID:26776514; IEP (occurs in glutamatergic synapse; occurs in hippocampal formation) PMID:26776514; IMP (occurs in glutamatergic synapse; occurs in hippocampal formation) PMID:26776514
- Rap2a (RAS related protein 2a): involved in, IEA; ISO
- Slc9a6 (solute carrier family 9 (sodium/hydrogen exchanger), member 6): involved in, EXP (occurs in Schaffer collateral - CA1 synapse) PMID:31175985; EXP (occurs in glutamatergic synapse; occurs in hippocampal formation) PMID:31175985; IDA (occurs in Schaffer collateral - CA1 synapse) PMID:31175985; IDA (occurs in glutamatergic synapse; occurs in hippocampal formation) PMID:31175985; 2 more
- Snx27 (sorting nexin family member 27): involved in, IDA (occurs in cerebral cortex) PMID:21300787; IMP (occurs in cerebral cortex) PMID:21300787; IDA (occurs in Schaffer collateral - CA1 synapse) PMID:23524343; IDA (occurs in glutamatergic synapse; occurs in hippocampal formation) PMID:23524343; 4 more
- Snx6 (sorting nexin 6): involved in, IDA (occurs in glutamatergic synapse; occurs in hippocampal formation) PMID:28134614; IMP (occurs in glutamatergic synapse; occurs in hippocampal formation) PMID:28134614
- Sst (somatostatin): involved in, EXP (occurs in GABA-ergic synapse; occurs in hippocampal formation) PMID:32049026; IDA (occurs in GABA-ergic synapse; occurs in hippocampal formation) PMID:32049026; IMP (occurs in GABA-ergic synapse; occurs in hippocampal formation) PMID:32049026
- Stx4a (syntaxin 4A (placental)): involved in, IDA (occurs in Schaffer collateral - CA1 synapse) PMID:29874582; IMP (occurs in Schaffer collateral - CA1 synapse) PMID:29874582; IEA
- Syt3 (synaptotagmin III): involved in, IDA (occurs in hippocampal formation) PMID:30545844; IMP (occurs in hippocampal formation) PMID:30545844
- Tfrc (transferrin receptor): involved in, IDA (occurs in hippocampal formation) PMID:26880306; IEP (occurs in hippocampal formation) PMID:26880306; IMP (occurs in hippocampal formation) PMID:26880306

Genes annotated directly: involved in, ISO (11):
Agap3 Clptm1 Ctnnd1 Ctnnd2 Drd4 Drd5 Igsf11 Pdlim4 Ppfia1 Stx12 Ywhae

Genes annotated directly: involved in, ISO; IEA (6):
- Hsp90aa1 (heat shock protein 90, alpha (cytosolic), class A member 1)
- Prkci (protein kinase C, iota)
- Prkn (parkin RBR E3 ubiquitin protein ligase)
- Zdhhc5 (zinc finger, DHHC domain containing 5)
- Shroom4 (shroom family member 4)
- Camk2g (calcium/calmodulin-dependent protein kinase II gamma)

Further genes annotated to more specific terms (54):
Cacng5, Ap2s1, Lrrc7, Vps35, Rab11fip5, Mapk10, Stx3, C1ql2, Git1, Ap2m1, Nptxr, Nptx1, Erbb2, Mylk, Myo6, Rab11a, Scrib, Neto1, Snap47, Vwc2, Vamp4, Vamp2, Nptx2, Eps15, Ap2a1,
Tmub1, Snap23, Cacng7, Gnai1, Shisa6, Olfm2, Grip2, Grip1, Cnih3, Sh3glb2, Ap2b1, Slc12a5, Gphn, Exoc4, Neto2, Erbb4, Rab8a, Gpsm2, Lhfpl4, Clstn1, C1ql3, Ap2a2, Adam22, Rapsn, Cacng3,
Cacng4, Ap3m1, Sacm1l, Lgi1
